Organism: Homo sapiens
Source: DISEASES (Jensen lab), knowledge channel; confidence from 1 to 5

Genes annotated directly (2):
- ZFPM2 (zinc finger protein, FOG family member 2): confidence 5, MedlinePlus
- GATA4 (GATA binding protein 4): confidence 5, MedlinePlus

Term: ICD10:Q790
